Organism: Homo sapiens
Source: miEAA, miRPathDB GO Biological process mature

microRNAs (1):
- hsa-miR-143-3p

microRNA set: positive regulation of chemokine (C-X-C motif) ligand 2 production
